LEVODOPA
Homo sapiens, Enrichr library DGIdb Drug Targets 2024

Set type: protein targets of a drug or compound
Resource: https://dgidb.org/

Genes (26):
HSD17B10 ADORA2A KDM4E CBX1 IL15 FEN1 DRD4 SLC22A1 DBH RECQL MT-CO1 WRN BAX DRD3 MPHOSPH8 KDM4A DRD2 MTHFR POLK BLM DRD5 DRD1 POLI APEX1 POLH
EHMT2
